# TestisSeminiferousTubule

Organism: Homo sapiens
Source: Enrichr library Human Gene Atlas
Set type: genes expressed above or below average in a tissue or tissue sample
Resource: http://biogps.org/downloads/

Genes (69):
- DNAJB3P (DnaJ heat shock protein family (Hsp40) member B3, pseudogene)
- SSX3 (SSX family member 3)
- DNAAF8 (dynein axonemal assembly factor 8)
- PACRG (parkin coregulated)
- COIL (coilin)
- SPATA25 (spermatogenesis associated 25)
- DNAAF1 (dynein axonemal assembly factor 1)
- LAG3 (lymphocyte activating 3)
- GPRC5D (G protein-coupled receptor class C group 5 member D)
- TEX101 (testis expressed 101)
- TEX13A (testis expressed 13A)
- ZNF200 (zinc finger protein 200)
- FUZ (fuzzy planar cell polarity protein)
- TSKS (testis specific serine kinase substrate)
- HENMT1 (HEN methyltransferase 1)
- PRPF40B (pre-mRNA processing factor 40B)
- DNAI4 (dynein axonemal intermediate chain 4)
- PRKAR2A (protein kinase cAMP-dependent type II regulatory subunit alpha)
- MORC2 (MORC family CW-type zinc finger 2)
- H2AP (H2A.P histone)
- SLCO6A1 (solute carrier organic anion transporter family member 6A1)
- USP31 (ubiquitin specific peptidase 31)
- TEX14 (testis expressed 14, intercellular bridge forming factor)
- PLA2G2D (phospholipase A2 group IID)
- RP11-38O23.2
- IFT88 (intraflagellar transport 88)
- CFAP53 (cilia and flagella associated protein 53)
- CFAP70 (cilia and flagella associated protein 70)
- DDX43 (DEAD-box helicase 43)
- GAGE3
- SUPT20HL1 (SUPT20H like 1)
- PIK3R3 (phosphoinositide-3-kinase regulatory subunit 3)
- CCHCR1 (coiled-coil alpha-helical rod protein 1)
- TDRD9 (tudor domain containing 9)
- ZCCHC14 (zinc finger CCHC-type containing 14)
- TJP3 (tight junction protein 3)
- CYLC1 (cylicin 1)
- DYDC1 (DPY30 domain containing 1)
- LOC401565
- VCX2 (variable charge X-linked 2)
- GPR135 (G protein-coupled receptor 135)
- SSX1 (SSX family member 1)
- DYNLL2 (dynein light chain LC8-type 2)
- ZNF577 (zinc finger protein 577)
- SPATC1 (spermatogenesis and centriole associated 1)
- LOC100288671
- SUPT3H (SPT3 homolog, SAGA and STAGA complex component)
- IQCN (IQ motif containing N)
- H2AC1 (H2A clustered histone 1)
- RMND5B (required for meiotic nuclear division 5 homolog B)
- MRGBP (MRG domain binding protein)
- DYNLT2 (dynein light chain Tctex-type 2)
- RIBC1 (RIB43A domain with coiled-coils 1)
- PRM2 (protamine 2)
- SPANXC (SPANX family member C)
- GRK4 (G protein-coupled receptor kinase 4)
- SPATA22 (spermatogenesis associated 22)
- PSORS1C1 (psoriasis susceptibility 1 candidate 1)
- ACRV1 (acrosomal vesicle protein 1)
- TSPAN6 (tetraspanin 6)
- SCML2 (Scm polycomb group protein like 2)
- RPGRIP1 (RPGR interacting protein 1)
- CNTD1 (cyclin N-terminal domain containing 1)
- AURKC (aurora kinase C)
- LOC150763
- SPACA3 (sperm acrosome associated 3)
- SPMIP9 (sperm microtubule inner protein 9)
- PRSS55 (serine protease 55)
- XYLT2 (xylosyltransferase 2)
